Organism: Homo sapiens
Source: Harmonizome dataset GeneRIF Biological Term Annotations
Set type: biological term
Association: gene-biological term associations from literature-supported statements describing functions of genes
Measurement: association by literature curation

Genes (95):
ACKR2 ADCYAP1 ADIPOQ ADRB2 AGER AKR1B1 ALB ALDH2 ALOX5 ALOX5AP APC ATXN3 B2M BCHE BDNF CACNA1A CAMK2G CCL5 CCR5 CD14 CD320 CDKN1C CEP152 CEP57 CEP63
CHM CHP2 CHRM3 CPA6 CRYAB CYP2C9 CYTH2 DAO DBH ERCC3 F11 GAMT GHRL GJB1 HLA-B HMGA2 HNF1B HSPB8 IGF2 IL23R INS ITGA2B ITGB3 KCNQ2 KCNQ3
KLK14 LRRK2 LTC4S MEFV MKI67 MMP2 MPZ MYC MYO5A NES NF1 NPY OXTR PAH PARS2 PCNA PCOTH PDE8B PDZD8 PHF1 PNPLA2 PPIA PRAME PSMD9 PTGS2
RET SET SLC34A1 SLC38A2 SLC5A12 SLC5A8 SLC9A1 SLIT2 SMAD6 SPINK5 TACR1 TAP1 TLR2 TLR4 TP53 TRIM21 TTN UCHL5 VEGFA VIP

Gene list: parts
